UACC812 BREAST
Homo sapiens, Enrichr library Cancer Cell Line Encyclopedia

Set type: genes highly expressed in a cancer cell line relative to other lines
Resource: https://portals.broadinstitute.org/ccle/home

Genes (459):
SEPTIN12, ABAT, ABCA4, ABCC11, ABCC13, ABCC5, ACOT6, ACOX2, ADAMTS13, ADCY5, ADHFE1, AFDN-DT, AGAP11, AIFM3, AMBP, AMIGO3, AMZ1, ANKRD13B, ANKRD30A, ANKRD30B, ANKRD34A, ANKS3, ANO8, ANXA9, APBB3,
ARHGAP33, ARHGAP39, ARHGAP44, ARSA, ARTN, ASH1L, ASIC3, ATG16L2, ATP6AP1L, ATP6V1B1, ATP6V1C2, B4GALNT4, BAIAP3, BBS1, BCAR4, BCAS1, BICDL2, BLTP2, BPIFA4P, BPIFB1, BPIFB2, BRWD1, C19orf18, C21orf58, C5AR2,
CACNA1D, CACNA1H, CACNA1I, CACNG4, CAHM, CAMK2B, CAMP, CAMSAP3, CAPN8, CASC3, CATSPER2, CATSPERB, CCDC142, CCDC170, CCDC40, CCDC7, CCDC78, CDH26, CDK12, CELF3, CELSR3, CERS2, CES4A, CFAP119, CFAP206,
CFAP43, CFAP44, CFAP70, CFAP74, CFAP91, CGA, CHRNA10, CHTF18, CISD3, CISH, CLBA1, CLEC3A, CLK2, CLN5, CMYA5, COMMD6, CPAMD8, CREB3L4, CRTC2, CRY2, CSF3, CWC25, CXCL14, CYP2C8, CYP2E1,
CYP4Z2P, CYTH2, D2HGDH, DAPK2, DCST2, DIO1, DNASE1L2, DOK7, DSCAM, DSCAM-AS1, DSCAML1, DSN1, DYNLRB2, EFCAB6, EFHD1, ELF5, ENTREP1, EPS8L1, ERAL1, ERBB2, ERMARD, ESPN, ETNK2, EVPL, F7,
FAM174B, FAM193B, FAM238C, FAM86C1P, FBXL20, FBXL3, FBXO15, FER1L4, FGD5, FLJ22184, FLJ38379, FOXI1, FPR3, FZD10-AS1, GABBR1, GALNT6, GASK1A, GATA3, GATA5, GATD1-DT, GDPD3, GNPTG, GOLGA2P5, GON4L, GRB7,
GRHL3, GRIK1-AS2, GRINA, GRK4, GSDMB, GUCY1B2, HCN3, HID1, HIPK1, HPX, HSD17B1, IFITM10, IFNW1, IFT122, IFT140, IGDCC3, IGFBP5, IGSF5, IL20, INPP5J, INSYN1, INTS3, INTS4P1, IQCE, IYD,
KATNIP, KCNF1, KCNK15, KCNK5, KCTD13, KHDC4, KIAA0513, KIAA1210, KIF12, KIF16B, KIFC2, KL, KNDC1, KRT32, KRT37, KRTAP4-3, KRTCAP2, LCMT1, LCN12, LENG8, LHFPL5, LINC00173, LINC00312, LINC00685, LINC02878,
LINGO1, LMNTD2, LOC100128098, LOC100128511, LOC100130522, LOC100131096, LOC100131347, LOC100131434, LOC100144604, LOC100272228, LOC100288152, LOC100505576, LOC100505666, LOC100506070, LOC100506418, LOC100506696, LOC100506813, LOC100506930, LOC100507077, LOC100507094, LOC100507160, LOC100507321, LOC100507520, LOC100652860, LOC100652965,
LOC148709, LOC219347, LOC284379, LOC388588, LOC389332, LOC401052, LOC642852, LOC644794, LOC692247, LOC728537, LOC730236, LOC90499, LOC92659, LRRC10B, LRRC27, LRRC46, LRRC73, LRRN2, LTB4R, LYRM9, LZTR1, MAGI3, MALRD1, MAP1LC3A, MAP6D1,
MAPK15, MCM3AP, MCMDC2, MDGA1, MDM4, MED1, MED24, MESP2, MIEN1, MIR210HG, MIR29C, MLLT6, MMEL1, MMRN2, MRNIP, MSL1, MSS51, MST1, MTCL2, MUC1, MUC2, MUC5B, MUCL1, MZF1, NBEAL2,
NCOA6, NECTIN4, NEIL1, NEK8, NOD2, NR2E3, NSRP1, NT5C2, NUFIP2, ODAD3, ORMDL3, OSR1, OTOR, P2RX2, PAK4, PCGF2, PCNT, PCP2, PCP4, PDE8B, PEG3, PEG3-AS1, PEX11A, PGAP3, PGR,
PHF12, PIAS3, PIDD1, PIGQ, PIP4K2B, PLEKHA6, PLIN1, PLXNA3, PLXNB1, PNMT, PP14571, PPIL2, PPM1J, PPP1R3D, PPP3CA-DT, PRPF40B, PRR12, PRRT3, PSG9, PSMA5, PSMB3, PSMD3, PTPRU, PVALB, PYGO2,
PYROXD2, RAB26, RABEP2, RALGAPB, RAP2C, RAPGEFL1, RARA, RBBP8NL, RELL2, RET, RGL2, RGL3, RGS11, RHBDF1, RHBG, RHPN1, RIBC1, RIIAD1, RIPOR3, RIPPLY3, RORC, RSKR, RSPH1, RTL5, RUSC1,
SAXO4, SAXO5, SCGB1D2, SCGB2A1, SCGB2A2, SCNN1B, SCNN1G, SCUBE2, SEMA3F, SEMA4G, SERHL2, SGCG, SHARPIN, SHPK, SLC25A18, SLC35E2A, SLC45A1, SLC4A8, SLC50A1, SLC7A8, SMG5, SMOC2, SNCG, SNED1, SNX27,
SOWAHA, SOX13, SPACA6, SPDEF, SPEF2, SPTSSB, SRARP, SRCIN1, SRGAP2, SRPK3, SSTR2, STARD3, STK36, SUPT6H, SUSD2, SYCP2, SYNE4, SYT12, SYT7, TAOK1, TCAP, TELO2, TESMIN, TFF1, TFF3,
TGFB3, THBS3, THRA, TIGD6, TINCR, TJP3, TLE6, TLR5, TMEM150A, TMEM175, TMEM176A, TMEM176B, TMEM184A, TMEM31, TMEM63B, TMEM63C, TMEM79, TMEM86A, TMEM94, TMUB2, TP53I13, TRIM17, TRIM62, TRPS1, TRPV1,
TSNAXIP1, TTC21A, TTC39A, TTI1, UNC119, UPK3A, VIPR1, VPS45, VPS9D1, VSIG10L, WIPF2, YBX2, ZBTB41, ZBTB9, ZC3H3, ZFP2, ZIM2, ZNF175, ZNF251, ZNF335, ZNF337, ZNF350, ZNF404, ZNF444, ZNF446,
ZNF500, ZNF552, ZNF563, ZNF577, ZNF587, ZNF599, ZNF710, ZNF76, ZSWIM8
